glycosylphosphatidylinositol-N-acetylglucosaminyltransferase (GPI-GnT) complex
Candida dubliniensis CD36, Gene Ontology annotations

An enzyme complex that catalyzes the transfer of GlcNAc from UDP-GlcNAc to an acceptor phosphatidylinositol, the first step in the production of GPI anchors for cell surface proteins. The complex contains PIG-A, PIG-C, PIG-H, PIG-Q, PIG-P, and DPM2 in human, and Eri1p, Gpi1p, Gpi2p, Gpi15p, Gpi19p, and Spt14p in budding yeast.

Identifier: GO:0000506
Synonyms: GPI-GlcNAc transferase complex; GPI-GnT complex; GPI-N-acetylglucosaminyltransferase complex
Parent terms: is a membrane protein complex; is a endoplasmic reticulum protein-containing complex; is a transferase complex; part of endoplasmic reticulum membrane
Aspect: cellular component
Evidence codes: IEA electronic annotation

Genes annotated directly (2):
- CD36_26440 (phosphatidylinositol N-acetylglucosaminyltransferase): part of, IEA
- SPT14 (phosphatidylinositol N-acetylglucosaminyltransferase): part of, IEA
